# ZBTB17 (zinc finger and BTB domain containing 17)

Organism: Homo sapiens
Source: ChEA3 tissue library, prostate
Content: genes co-expressed with the factor in samples of this tissue

Co-expressed genes (300):
C1orf159, SLC66A1, ZBTB48, EVA1B, ATXN7L2, CCDC17, ARMH1, PANK4, CPLANE2, BMP8A, MIIP, FAM229A, SMIM1, SLC45A1, RP4-740C4.5, PLEKHM2, TFAP2E, ZFP69, CIROZ, TSSK3, RNF220, SCNN1D, GPATCH3, KIF17, FAAHP1,
CHD5, PEX14, PPM1J, C1QTNF12, FAM167B, SYT6, COL24A1, CC2D1B, WRAP73, OXCT2, TMEM39B, EXTL1, ST6GALNAC3, GFI1, TLCD4-RWDD3, NPPA, RP11-767N6.2, RSPO1, PLEKHN1, ANO7L1, TAL1, TMIGD3, CALML6, RP11-490K7.4, DCDC2B,
GIPC2, BEND5, ELOCP19, AKR7A3, IFNLR1, TNNI3K, KCNA3, RP5-1052I5.2, SPATA1, SPAG17, ADORA3, SLC30A2, ST3GAL3, RP4-635E18.9, RHCE, RP11-345P4.6, CCDC163, CD101, ZSWIM5, PLPPR4, DISP3, RP11-58A11.2, DYNLT4, NPHP4, RBP7,
CORT, TEKT2, WNT4, ZNF683, SVBP, PERM1, FHL3, TRIM62, RPS15AP10, FOXO6, PLA2G5, CNKSR1, ZNF691, FTH1P1, TAS1R3, DIRAS3, TEX38, CCDC24, MUTYH, TNFRSF8, NECAP2, TAFA3, SLC35E2A, AGMAT, GABRD,
ANKRD65, MDS2, GPR3, CASP9, FAM110D, GPR61, RAB42, KCNA2, LDLRAP1, CFAP276, FNDC5, HES5, ZSCAN20, XKR8, RP11-486B10.4, KTI12, PHF13, GJA4, SLC25A34, LURAP1, LCK, ZNF593, ZMYND12, PRDM16, GPX7,
BEST4, MAP3K6, AKR7L, S1PR1, TBX15, TRIM45, SYPL2, SLC5A9, PARS2, PHC2, AMIGO1, PPIEL, MTMR9LP, PTPN22, IQCC, DMBX1, CFAP57, ANKRD13C-DT, CYB561D1, IL23R, UBL4B, MMEL1, PRKCZ, MKNK1, MPL,
MTFR1L, MIB2, AMPD2, BMP8B, CSMD2, ZFP69B, EFCAB7, MORN1, HPDL, NFYC, TP73, ADGRB2, TOE1, FPGT-TNNI3K, MUL1, HCRTR1, PAFAH2, HES4, THAP3, C1orf50, AUNIP, CROCC, INTS11, SLC1A7, C1orf174,
MASP2, TMEM234, LLNLF-173C4.2, RP4-730K3.3, CELA2B, EPHX4, BCL2L15, CAPZB, CTRC, TMEM222, UBE2J2, OSCP1, MCOLN2, SLC22A15, DYNLT5, ARHGEF10L, CROCCP2, RWDD3, SHISAL2A, EXO5, MOB3C, CD58, RP11-426L16.10, C1orf162, CELA2A,
PGAM1P11, DLGAP3, ADPRS, ATAD3B, LYPLA2, IGSF21, CPLX4, ACTG1P20, ZNF362, NAP1L4P1, FBXO44, TMEM61, SNTG1, KANK4, MYCL, RP11-5P18.1, E2F2, CZIB, ALX3, BSND, RP4-631H13.6, RP11-465B22.3, RP1-134O19.3, DNAI3, DDX11L9,
RP11-244H3.4, SLFNL1, RP5-994D16.12, CCDC28B, ABCA4, NDE1P2, KRT18P57, UBXN10, RP4-803A2.2, GLIS1, RP4-713B5.2, UBE2V2P3, PAX4, ATG4C, RP5-864K19.6, RP4-654C18.1, PITHD1, IL12RB2, TNFRSF14, A3GALT2, HMGCL, RP1-39G22.4, GJA9, PPP1R8P1, MED18,
C1orf216, HSD3BP5, TAS1R1, RP11-460I13.6, RP11-132G19.3, GEMIN8P4, MMP23B, RP4-665N4.4, BDKRB1, TIE1, WDR47, FAM178B, BTBD6P1, PHTF1, IARS2P1, KCNAB2, DDX11L1, L1TD1, TRNAU1AP, AP4B1, CLCN3P1, PRDX3P2, TMEM240, ECE1, RP11-487E1.2,
RP11-496H15.2, ELAVL4, MSH4, CD2, HSD3B2, RP11-446E24.4, CDCP2, RPS15AP6, RP11-184I16.3, AKNAD1, DRAM2, RP11-4K3__A.3, ZBTB40, RP4-657E11.10, RPL7P8, CEP85, CAGE1, RP4-641G12.3, KYAT3, FRRS1, MECR, CYP4Z1, DIO1, GAPDHP33, TTBK1
